GO term: rRNA (uridine-N3-)-methyltransferase activity
Species: Rattus norvegicus
Database: Gene Ontology annotations
Description: Catalysis of the reaction: S-adenosyl-L-methionine + rRNA = S-adenosyl-L-homocysteine + rRNA containing N3-methyluridine.
Identifier: GO:0070042
Parent terms: is a N-methyltransferase activity; is a rRNA (uridine) methyltransferase activity
Aspect: molecular function
Evidence codes: IEA electronic annotation; ISO sequence orthology

Genes annotated directly (2):
- Spout1 (SPOUT domain containing methyltransferase 1): enables, ISO
- Alg9 (ALG9, alpha-1,2-mannosyltransferase): enables, IEA
